Organism: Homo sapiens
Source: miEAA, miRPathDB GO Biological process mature

microRNAs (7):
- hsa-miR-130a-3p
- hsa-miR-4295
- hsa-miR-193b-3p
- hsa-miR-615-3p
- hsa-miR-149-5p
- hsa-miR-130b-3p
- hsa-miR-301b-3p

microRNA set: nucleotide-excision repair DNA gap filling
